DD6(WBbt:0004824)
Caenorhabditis elegans, WormEnrichr library Anatomic Associations WormBase 2018

Set type: genes associated with an anatomical structure

Genes (10):
dkf-1, npr-1, sng-1, coq-8, efn-2, ced-10, unc-25, lev-8, unc-47, unc-46
